Organism: Homo sapiens
Source: GenCC gene-disease validity submissions

Genes (1):
- SLC33A1 (solute carrier family 33 member 1): limited (autosomal dominant, Illumina) PMID:19061983 PMID:25402622; supportive (autosomal dominant, Orphanet) PMID:19061983; limited (autosomal dominant, PanelApp Australia) PMID:19061983 PMID:20461110

Disease: hereditary spastic paraplegia 42
Identifier: MONDO:0012928
